# negative regulation of axonogenesis (GO:0050771)

Organism: Mus musculus
Source: miEAA, GO Annotations indirect mature

microRNAs (72):
mmu-miR-1192, mmu-miR-1195, mmu-miR-124-3p, mmu-miR-136-5p, mmu-miR-144-3p, mmu-miR-148a-3p, mmu-miR-148b-3p, mmu-miR-149-5p, mmu-miR-152-3p, mmu-miR-17-5p, mmu-miR-181a-5p, mmu-miR-182-3p, mmu-miR-185-5p, mmu-miR-18a-5p, mmu-miR-1927, mmu-miR-1933-3p, mmu-miR-1960, mmu-miR-19a-3p, mmu-miR-19b-3p, mmu-miR-204-5p, mmu-miR-205-5p, mmu-miR-20a-5p, mmu-miR-214-3p, mmu-miR-216a-5p, mmu-miR-217-5p,
mmu-miR-21a-5p, mmu-miR-23a-5p, mmu-miR-26a-5p, mmu-miR-26b-5p, mmu-miR-301a-3p, mmu-miR-3065-5p, mmu-miR-3089-5p, mmu-miR-335-3p, mmu-miR-344d-3p, mmu-miR-344e-3p, mmu-miR-3473a, mmu-miR-3473c, mmu-miR-3473d, mmu-miR-365-3p, mmu-miR-369-3p, mmu-miR-374b-5p, mmu-miR-381-3p, mmu-miR-410-3p, mmu-miR-425-5p, mmu-miR-450b-3p, mmu-miR-466f-5p, mmu-miR-466h-3p, mmu-miR-466h-5p, mmu-miR-466j, mmu-miR-466l-3p,
mmu-miR-466m-5p, mmu-miR-466q, mmu-miR-486a-5p, mmu-miR-494-3p, mmu-miR-495-3p, mmu-miR-499-5p, mmu-miR-539-3p, mmu-miR-546, mmu-miR-568, mmu-miR-615-5p, mmu-miR-669f-3p, mmu-miR-669m-5p, mmu-miR-674-5p, mmu-miR-687, mmu-miR-692, mmu-miR-696, mmu-miR-713, mmu-miR-758-3p, mmu-miR-7a-5p, mmu-miR-7b-5p, mmu-miR-882, mmu-miR-9-5p
